# establishment of protein localization to membrane

Organism: Mus musculus
Source: Gene Ontology annotations
Aspect: biological process
Evidence codes: IEA electronic annotation; IMP mutant phenotype; ISO sequence orthology; ISS sequence or structural similarity

The directed movement of a protein to a specific location in a membrane.

Genes annotated directly (2):
- Colq (collagen like tail subunit of asymmetric acetylcholinesterase): acts upstream of or within, IMP PMID:20053883
- Syne3 (spectrin repeat containing, nuclear envelope family member 3): involved in, ISS; ISO

Genes annotated directly: involved in, IEA; ISO (7):
Bid, Braf, Frmpd1, Npc1, Rab10, Rab11a, Rab11b

Genes annotated directly: involved in, IEA (5):
Get1 Macf1 Timm10 Timm22 Timm9

Further genes annotated to more specific terms (227):
Adora1, Afdn, Akt1, Amn, Ank3, Ankrd13c, Aqp11, Arfrp1, Arl6, Arl6ip1, Atad1, Atp13a1, Atp6ap1, Bag6, Bax, Bbs1, Bbs2, Bcs1l, Blzf1, Cacnb1, Cacng2, Camk2a, Caml, Ccdc47, Cd24a,
Chm, Chml, Clip1, Clstn1, Cox18, Cwh43, Dlg3, Dusp18, Dusp21, Emc1, Emc10, Emc2, Emc3, Emc4, Emc6, Emc7, Emc8, Emc9, Exoc4, Folr1, Folr2, Get3, Get4, Gga1, Gga2,
Gga3, Glp1r, Gm22567, Gm22649, Gm22701, Gm22876, Gm23153, Gm24105, Gm24514, Gm24576, Gm24809, Gm24812, Gm25072, Gm25574, Gm25687, Gm25735, Gm26461, Golga4, Golga7, Golga7b, Golph3, Golph3l, Gorasp1, Gorasp2, Grin3b,
Grip1, Grip2, Hspa5, Irgm2, Kif13a, Krt18, Large1, Lpar1, Lrrc7, Maip1, Mal, Mapk10, Mfsd8, Micall1, Mmgt1, Mmgt2, Moap1, Mtch1, Mtch2, Mtx1, Mtx2, Mtx3, Mylk, Myo1c, Myo5b,
Naca, Nacad, Ncf1, Ncln, Nectin3, Nomo1, Nsf, Nsg1, Oga, Optn, Oxa1l, Pard3, Pex16, Pex19, Pex26, Pex3, Pex5, Phaf1, Pick1, Pikfyve, Prepl, Rab11fip3, Rab26, Rab31, Rab34,
Rab3gap1, Rab3gap2, Rab3ip, Rab5if, Rab7, Rab8a, Rab8b, Rabgef1, Rabggtb, Rapsn, Rdx, Reep1, Reep2, Rftn1, Rilpl1, Rilpl2, Rn7s6, Rtp1, Rtp2, Rtp3, Rtp4, Sacm1l, Samm50, Scarb2, Scrib,
Sec61a1, Sec61a2, Sec61b, Sec61g, Sec62, Sec63, Sgta, Sgtb, Slc1a1, Snap23, Snap47, Snx27, Sorl1, Sptbn1, Srp14, Srp19, Srp54a, Srp54c, Srp68, Srp72, Srp9, Srpra, Srprb, Ssr3, Stx11,
Stx2, Stx3, Stx4a, Sys1, Syt1, Tmco1, Tmem126a, Tmem147, Tomm22, Tomm40, Tomm70a, Tram1, Tram1l1, Tram2, Trarg1, Tsc2, Ubl4a, Umod, Vamp2, Vamp3, Vamp4, Vamp5, Vamp7, Vps35, Vps37a,
Vps37b, Vps37c, Vps37d, Washc1, Wdr44, Wdr83os, Wnk1, Yif1b, Zdhhc1, Zdhhc11, Zdhhc12, Zdhhc14, Zdhhc15, Zdhhc18, Zdhhc19, Zdhhc2, Zdhhc20, Zdhhc21, Zdhhc22, Zdhhc23, Zdhhc24, Zdhhc3, Zdhhc4, Zdhhc6, Zdhhc7,
Zdhhc9, Zfand2b

Identifier: GO:0090150
Synonyms: establishment of protein localisation in membrane; establishment of protein localization in membrane
Parent terms: is a establishment of protein localization; is a localization within membrane
Child terms with annotated genes: protein targeting to membrane (104); protein transport into membrane raft (6); protein import into peroxisome membrane (6); protein insertion into membrane (56); establishment of protein localization to plasma membrane (62); establishment of protein localization to endoplasmic reticulum membrane (3); neurotransmitter receptor transport to plasma membrane (24); extraction of mislocalized protein from membrane (2); establishment of protein localization to postsynaptic membrane (21)
